Gene list: FERM central domain
Species: Homo sapiens
Database: Harmonizome dataset InterPro Predicted Protein Domain Annotations
Link: https://www.ebi.ac.uk/interpro/entry/IPR019748
Set type: protein domain
Association: protein-protein domain associations by sequence similarity to domain signatures
Measurement: association by computational motif search

Genes (49):
EPB41, EPB41L1, EPB41L2, EPB41L3, EPB41L4A, EPB41L4B, EPB41L5, EZR, FARP1, FARP2, FERMT1, FERMT2, FERMT3, FRMD1, FRMD3, FRMD4A, FRMD4B, FRMD5, FRMD6, FRMD7, FRMD8, FRMPD1, FRMPD2, FRMPD3, FRMPD4,
JAK1, JAK2, KRIT1, MSN, MYLIP, MYO10, MYO15A, MYO7A, MYO7B, NF2, PLEKHH1, PLEKHH2, PLEKHH3, PTK2, PTK2B, PTPN13, PTPN14, PTPN21, PTPN3, PTPN4, RDX, TLN1, TLN2, TYK2
